# positive regulation of nuclear cell cycle DNA replication

Organism: Mus musculus
Source: Gene Ontology annotations
Aspect: biological process
Evidence codes: IBA biological aspect of ancestor; IEA electronic annotation; IMP mutant phenotype; ISO sequence orthology

Any process that activates or increases the frequency, rate or extent of the DNA-dependent DNA replication that occurs in the nucleus of eukaryotic organisms as part of the cell cycle.

Genes annotated directly (5):
- Atrx (ATRX, chromatin remodeler): involved in, IMP PMID:24651726
- Cdc7 (cell division cycle 7): involved in, ISO
- Dbf4 (DBF4 zinc finger): involved in, IBA
- Ino80 (INO80 complex subunit): involved in, IEA; ISO
- Wiz (widely-interspaced zinc finger motifs): involved in, ISO

Further genes annotated to more specific terms (1):
Fgfr1

Identifier: GO:0010571
Synonyms: positive regulation of DNA replication involved in S phase; positive regulation of DNA replication involved in S-phase
Parent terms: is a regulation of nuclear cell cycle DNA replication; is a positive regulation of cell cycle process; is a positive regulation of DNA-templated DNA replication
Regulates: positively regulates nuclear DNA replication
Child terms with annotated genes: positive regulation of mitotic cell cycle DNA replication (1)
